GOBP_POSITIVE_REGULATION_OF_ENDOTHELIAL_CELL_DIFFERENTIATION
Homo sapiens, MSigDB 2026.2.Hs, GO biological process

positive regulation of endothelial cell differentiation

Exact source: GO:0045603

Members (17):
ACVRL1, ATOH8, BMP4, BMP6, BTG1, GDF2, MIR150, MIR181A2, MIR181B1, MIR199B, MIR200C, MIR21, MIR34A, MIR99B, NOTCH1, TMEM100, VEZF1
